Organism: Homo sapiens
Source: Harmonizome dataset NURSA Protein Complexes
Set type: protein complex
Association: protein-protein complex associations by identification of protein in complex recovered using IP-MS
Measurement: protein complex by immuno-precipitation followed by mass spectrometry

Genes (168):
ACTG1, ANKRD19P, API5, ARFGAP2, ARHGEF2, ASH2L, BLM, CCT6A, CDC6, CDC73, CDK2AP1, CDK2AP2, CHD3, CHD4, CHD8, CKAP5, CLASP1, CLASP2, CLTC, CLTCL1, CNOT12, COIL, COPZ1, CORO1C, CSNK2A1,
DCD, DDX17, DDX19B, DDX3X, DDX5, DDX52, DDX56, DHX15, DIDO1, DKC1, DMAP1, DNAJA1, DSP, DUSP9, EEF1A1, EIF4A2, ELOA, ELOC, EP400, FIP1L1, FLG2, FLNA, GATAD2A, GATAD2B, GFAP,
GLYR1, GNL3L, GPATCH4, GSE1, H2AC25, H2BC21, HCFC1, HDAC1, HDAC2, HMG20B, HNRNPA1, HNRNPA1L2, HNRNPA2B1, HNRNPC, HNRNPF, HNRNPK, HNRNPM, HNRNPU, HSPA1B, HSPA1L, HSPA5, HSPA8, HSPA9, HSPB1, HSPD1,
INO80, INTS3, INTS4, IQGAP1, KDM1A, KIF23, KNOP1, KPNA1, KPNA2, KPNB1, LMNA, LYZ, MAPRE1, MATR3, MBD2, MBD3, MDC1, MKI67, MTA1, MTA2, MTA3, MYH9, NAT10, NHP2, NOLC1,
NONO, NOP10, NOP56, NOP58, NPM1, NUMA1, PCBP1, PCBP3, PNO1, POLR1A, POLR1B, POLR1C, POLR1G, POLR2E, PRPF40A, PSME3, PTBP1, PTCD1, PUM1, RACGAP1, RBBP7, RBM39, RCOR1, RFC1, RFC2,
RFC4, RIF1, RPLP2, RPS17, RPS18, RRM2, RUVBL2, S100A9, SAMD1, SART3, SCAF8, SEPTIN2, SEPTIN6, SEPTIN7, SEPTIN9, SF3B2, SF3B3, SFPQ, SMARCA4, SMARCC2, SMARCD2, SMC1A, SNRNP200, SNRPD2, SPTAN1,
SPTBN1, SUPT16H, SUPT6H, TBL3, TCOF1, THSD7A, TLN1, TOP1, TOP2A, TUBA1C, TUBA4A, TUBB, TUBB4B, UBA52, UTP4, WDR36, XRCC6, ZFR

Gene list: BL1805 (MTA1)
